# autosomal dominant intellectual developmental disorder 77

Organism: Homo sapiens
Source: Alliance of Genome Resources disease annotations
Evidence codes: IAGP association of genotype and phenotype

An autosomal dominant intellectual developmental disorder that is characterized by global developmental delay that leads to mild to moderate intellectual disability and that has material basis in heterozygous mutation in the LRRC7 gene on chromosome 1q31.1.

Associated genes (1):
- LRRC7 (leucine rich repeat containing 7): implicated, IAGP

Identifier: DOID:0081469
Synonyms: INTELLECTUAL DEVELOPMENTAL DISORDER, AUTOSOMAL DOMINANT 77
Parent terms: is a autosomal dominant intellectual developmental disorder
